Organism: Homo sapiens
Source: ChIP-Atlas target genes
Method: ChIP-seq peaks within 1 kb of the transcription start site, averaged over public experiments; at most 1,000 genes are listed

Genes ranked by mean peak score (1000):
MTRNR2L2, MTRNR2L8, KDM3B, EEF1A1, RHBDD2, KMT2A, VIRMA, RAPGEF1, PMEPA1, ATMIN, RFX7, CREBBP, RBM17, ANKRD28, HMGN1, KLHL25, USP32, FAF2, TSEN54, CASKIN2, PGK1, POLR2J3, ACBD4, SRCIN1, MED13L,
MED4, LSM11, WIZ, VPS28, ZBTB7A, ZNF384, NPAS4, DYNLL2, CUL3, FBXO11, ENTPD6, SOCS5, DDX23, CNEP1R1, WDTC1, MTERF1, TRABD, CHD1L, PPP2R5B, ROM1, EML3, ING3, JUNB, NSFL1C, TPBGL,
GGPS1, ARID4B, ENAH, AP2A1, YIF1B, PSMD6, OSBPL9, GNAS, ATP5MC2, CCDC144A, RCOR1, PLAG1, CHCHD7, TLK2, STARD4, HNRNPUL1, GGA1, USF3, DNAH2, PATZ1, SAMD1, DNAJA1, APTX, PANK3, PRRC2B,
ZBTB40, BCL3, UBTD2, INKA2, DDX20, SLC22A23, METTL5, CACNB3, RICTOR, RAB5B, FOXO6, RBX1, RHOT2, DGKH, NCDN, KIAA0319L, DHX8, BRD10, FAM8A1, MAP2, ATXN7L2, UBE2Q1, ST3GAL2, STMP1, CLPB,
HEATR6, AFF4, GET1, LINGO1, ANGEL1, SREBF2, RPGRIP1L, FTO, TUBB2A, ADD1, STOML2, ELMO3, MLST8, SAMD4A, TMEM170A, SIK3, SLC25A29, ESR2, IKZF5, ACADSB, KLF6, NCOA3, BEND5, SBNO1, PLEKHO2,
ZNF76, KCTD7, NAPA, ZNF316, COXFA4L3, KCNJ8, PIK3CA, TLE1, SLC25A17, EXT1, CREBRF, ZNF398, ZNF425, ZNF217, BAIAP2, ZBTB39, GTF2A1, MGAT1, AP4E1, RUNDC3A, ZKSCAN2, KANSL1, ELOVL2, PGAP6, MTF2,
FAM53C, CDC25C, NBN, FOXN2, ACTN1, SMG7, ZNF787, SELENOI, ADGRF3, EIF2D, STK32C, LRRC27, PRPF40B, NUDT12, APPBP2, PPP3R1, CACFD1, TRNAU1AP, MARCHF7, PHC1, TFRC, ZBTB42, SLC25A4, FAM193A, DUSP1,
UBE2F, PPP4R4, FZD7, KPNB1, RAB11A, SMAD5, PPM1D, SIRT6, ANKRD24, TMEM129, TACC3, TLN1, CREB3, ASH1L, COMTD1, ZBTB4, POLR2A, SMG5, PCBP2, CAMK2G, PRKAB2, CAMSAP2, RGPD2, RGPD1, KDM4B,
DPY19L4, FERMT2, TMEM65, PDPK1, ZNF652, SLC35E1, XPO6, NRAS, MAP3K3, MRPS14, MAPKAPK3, POLR2J, TMEM94, FJX1, HNRNPAB, APBB2, ZNF740, CSAD, PRDX1, MAX, CDK12, E2F3, CCND1, MYLIP, EPB41L2,
BCL2L1, SCAND1, ZNF512B, IFT88, SV2A, PLEKHH3, WASF3, DENR, MATR3, ATP11B, IRX5, ZNF628, POU3F1, ZNF524, FIZ1, VEZF1, MITF, SCAMP2, ELF2, ZBTB37, TBL1XR1, PFDN4, PHACTR2, RNF19A, PPP6R3,
POGZ, TIPE1, HIPK1, HDAC5, PHF23, MLLT1, RRAGC, ZNF219, AKT2, PRR14, SMARCD1, CYLD, TRMT61A, PSMD4, LRRC37A3, EIF5, TAF4, MKNK2, MSI2, KMT5B, NFATC4, DRAP1, CELF1, C11orf68, ZNF16,
PHLPP1, TRIM33, PLPP1, GTF2IRD2B, AGRN, YWHAQ, ATF7-NPFF, ATF7, FAM227B, DTWD1, HSPE1-MOB4, HSPE1, HSPD1, CALCOCO1, NAA60, BANP, GRSF1, NDUFA11, CBX4, SGF29, TTLL12, REPIN1, EIF3J, SRCAP, SP2,
LOC730183, MICU3, ZMYM2, IDI1, CAMSAP1, STAU1, SPPL2A, ZBTB34, LINS1, ASB7, TOX4, RAB2B, MIS12, DERL2, CBX8, TCP11L2, SLC35B2, ZDHHC20, STRN4, FKRP, ARFGEF2, KLC1, TTBK2, RASGEF1C, RND2,
CIC, TEAD3, DMTF1, INAFM2, H2AZ2, TMEM63B, MRPL14, MAPK1IP1L, BCL2L2-PABPN1, BCL2L2, ZBTB18, LAMTOR1, SAMD4B, SRP14, ACTR3, SNX1, PHF7, BAP1, NFATC3, ATP2B1, LSS, GABPA, ATP5PF, RPL6, PTPN11,
PLCB1, RPL27, PTK7, VMAC, SPG21, PDP1, PNMA6E, INTS4, C6orf136, TUBD1, RPS6KB1, PRMT1, LUC7L2, TAF6L, GLIS2, DORIP1, HOMER3, CCDC12, WRNIP1, OSBPL11, NISCH, TEX10, TRIM35, STK40, PTK2B,
ATP8B2, VARS1, POLD4, AGPAT1, SOCS1, KCTD5, WIPF2, DNAJC25-GNG10, DNAJC25, TAOK1, RUFY1, TMEM186, PMM2, BZW1, HNRNPH1, ETF1, NOTCH3, MED23, NUP93, CFAP418, PELP1, ZMPSTE24, BRD3OS, PNPLA3, ATP13A3,
KCNJ10, SALL1, LEMD2, KPNA2, BRSK1, B3GALNT2, ASPSCR1, STYXL1, PIAS4, SLC41A1, LARS2, IGF2R, TRIM37, PUM2, PIM1, SCYL1, RCOR3, GOSR2, FBXL19, ZBTB12, KDM2A, LRCH4, FBXO24, USP34, RPL12,
LRSAM1, ZBTB20, IKZF4, NOXA1, IBA57, TTC17, TGIF2-RAB5IF, TGIF2, PSMD2, MTA3, PPIP5K1, UBE2V1, TTPAL, ATP5F1E, ADRM1, DNMT3B, BRD2, QSOX1, ARF3, SIL1, PGS1, COX5A, TNRC18, GPANK1, CSNK2B,
KHSRP, PIP4P2, GORASP2, DYRK1A, ATG14, TMEM245, POLK, CERT1, CSRNP2, CKAP4, FBXO34, PHB1, NIBAN2, C2, POLDIP3, CTNNB1, PUF60, NELL2, MLLT10, KLHDC10, ABAT, MOB1B, PBX2, NOTCH2NLC, POLR2M,
DZIP3, CIP2A, PRR12, FNBP1L, GSPT1, ZBTB10, HDHD5, ZNF786, MEIS2, FNIP1, TMEM198, CHPF, ASXL1, SRSF7, MAP3K2, NOL11, PPP1R9A, HCFC2, GLT8D2, MORF4L1, TRMT2A, RANBP1, FBXW2, FBXW7, HIVEP1,
B4GALNT4, ERBIN, ZFAND2B, PDS5A, YES1, JUND, AURKAIP1, ALAD, ABI1, TMTC4, RBCK1, ZNF865, PODXL, ADCK5, CLTC, YWHAG, MICU2, TPR, TMEM253, PRR7, ODR4, GCLM, PRKAA1, TDRD7, RAD21,
TFPT, PRPF31, ESYT2, WDR74, GRB2, VRK1, UTP4, UBR5, DERPC, CHTF8, HDGF, SCRIB, NCKAP5L, LMNA, ATXN2, SIX2, FOS, NOL4L, CTNNA1, RDX, USP22, POMT2, GSTZ1, EFCAB14, MTSS2,
SUN1, ABL2, ZNF180, DGAT1, DDX19B, ATF2, FADS3, HES4, UPF2, PPP1CA, LARP1, AARS1, ZNF341, MAFB, ZNF768, SPACA6, RFX5, PITHD1, TSKU, NUDT4, EPB41, SRXN1, QSER1, EIF4ENIF1, DNAJB1,
PFN2, ZFP30, ZNF148, BTBD1, XKR6, RABAC1, UBE2S, FZD1, BRPF3, RHOF, CPSF6, ZSWIM4, SLC39A13, CACNG7, SETBP1, SMARCA1, SLC38A2, BMI1, ANKFY1, C6orf89, METTL17, CSDE1, MTF1, FARSA, UBE2E2,
PRPF40A, HEXB, ARL6IP6, UPF3A, STK17A, ATP11C, RUVBL2, GYS1, SURF4, SIKE1, NBPF1, UBE2N, ANKRD50, PDGFRB, PPP2R5C, ZBTB21, CLK4, CCNF, PITPNB, ATXN7, KDM4A, ZNF641, CDK4, RAB1A, NUCKS1,
LTN1, ADSS2, SEC22C, NKTR, CUL4B, POLE3, C9orf43, SKA3, NOTCH2NLA, MRPL57, RPS2, STAG1, TRIM3, MEPCE, RMDN2, CCDC138, FOXJ3, LOC100287896, LIPT2, TOB2, SLC35H1, ZBTB16, UQCR11, ARPP19, ZNF367,
PABPC1, STAT1, SLC7A5, ARHGAP39, ZC3H3, NYAP1, JAZF1, TBC1D14, LAMTOR3, GCDH, RASA4B, C11orf24, GNL3L, LIMS1, TSNAXIP1, RANBP10, MEX3A, SRR, SMG6, NOTCH2, ATF1, GHITM, DDX18, ATXN2L, SREBF1,
SPATA9, RHOBTB3, COX20, UBE2Z, P4HB, PGRMC2, SSBP2, FBH1, CHD6, ANKRD16, RPS19, FOXP4, HEXA, ZCWPW1, SPTAN1, GPATCH2L, CYB5R1, PPP4R3B, TRIM25, BIRC6, ZNF800, GNA11, SOX5, AP1G1, ZNF687,
SVBP, ERMAP, BASP1, RPP21, OSBPL8, OSBPL7, KIZ, TBC1D13, CRB1, RCAN1, YWHAZ, SCAMP4, ADAT3, TOB1, RBIS, PTGR3, SMURF2, DENND4B, LRRC4B, LAMP1, HLCS, RASL10B, STRN3, MAZ, AP4S1,
FAM20B, VMA12, POLDIP2, WSB1, MSL1, AKAP11, KLHL12, NT5DC2, GNG4, PAN3, HNRNPL, WDR47, CLPX, NIPA1, GRAMD1A, OTX1, ATXN3, PAXIP1, ILF3, RPS26, TCF3, TRAM2, SEPTIN9, LBR, CYREN,
IER5, ACYP2, C1orf115, PRKAR1A, MGRN1, DMWD, PGM2L1, GALNT2, SNAI1, AP5B1, SERBP1, CHD8, PHF10, LAMC1, ACTR8, IGDCC3, EP300, TATDN1, NDUFB9, LPCAT3, C8orf76, PPP1R12C, IREB2, FRS2, ZDHHC3,
EXOSC7, CNPPD1, TRIM46, MSH6, RC3H2, RALA, ST3GAL5, THRAP3, SPATC1L, BTG2, PNRC1, HSDL2, CAMK1D, ZCCHC4, PKNOX2, RPL27A, RBM15, GRK6, UBL3, SLC12A5, PLCG1, ID4, EPHB3, RNFT1, KIF3B,
TRIM8, SNX16, CXXC4, ABTB1, SLC29A2, ZNF480, UBE2R2, DNAAF3, AP5Z1, PCYOX1L, ZEB1, YBEY, MCM3AP, AGPAT5, RNF31, PSME2, HGS, ARL16, MVB12A, MTX1, LAMTOR2, EGLN1, ANO10, ABHD5, SETD1A,
NCAPH2, LMF2, RAB22A, ELP1, ABITRAM, DR1, RAB10, DDX59, SNX30, WASHC5, NSMCE2, NEDD8-MDP1, NEDD8, GMPR2, BCAS4, TNKS, GOLGA1, SYNRG, MEF2D, NR2F1, MBD6, PRDX4, RMND1, PLEKHG2, DCPH1,
PRKD3, SLC8A2, SFSWAP, PES1, ZYX, UNK, PDCD11, KMT2C, ATP5MK, SMUG1, KLF4, KBTBD2, MRTFB, LFNG, PHLDA3, EZH2, NR4A1, NDE1, SLC33A2, MARF1, RGMA, FUS, CORO1B, AKAP8, ADIPOR1,
NTAQ1, EPN1, CAPZB, KDM2B, PTMA, ZNRF1, GDF11, CSKMT, C11orf98, ATXN10, ADPGK, GPHRB, FADS2, WASHC4, UBC, PTBP1, HNRNPA2B1, CBX3, TPT1, GRTP1, RETREG2, H3-3A, UCKL1, SLC12A9, SMARCA2,
SNAPIN, GSKIP, ATG2B, RPL10A, POU3F3, JARID2, TNRC6A, DHRS13, HSPG2, CHMP4B, SLC22A17, SKIDA1, PKN3, NKAIN4, CHCHD3, THOC7, PFN1, INTS3, KBTBD6, AGA, TRAPPC8, EPHB4, GPAT4, TRERF1, EPC1,
C8orf33, PCNT, C21orf58, MRFAP1, IMP3, SQSTM1, LRCH1, SIRT4, CD63, BRWD1, LDAH, CIZ1, HSP90B1, STMN1, RILPL1, RBFOX2, LYRM9, AGAP3, POLR3E, H4C12, H3-3B, PDCD6, APCDD1, RPUSD1, RPS7,
CHTF18, SRSF10, ING4, CYRIB, RHEB, SPOPL, NIP7, MCL1, COG8, RMP64, KCNK3, CZIB, ZNF318, RING1, PPP1R15B, DNAJB12, RAB7A, RTF2, NUTF2, NAMPT, CENPT, CHCHD6, MAPK1, ZSWIM6, TTC23,
RMND5B, LRRC28, FAM131B, CEBPA, YWHAB, PTMS, HDAC1, GGN, PSMC3, ATF3, IPO4, CTF1, RMDN1, NRCAM, SAP30L, HHIPL1, THBS3, SCAF11, GMEB2, ELMO2, ATN1, POU3F2, STK35, RABGGTA, RAB24

Factor: FGFR1 (fibroblast growth factor receptor 1)
